Organism: Homo sapiens
Source: Harmonizome dataset DisGeNET Gene-Disease Associations
Set type: disease
Association: gene-disease associations curated from genetic association studies
Measurement: genetic association by data aggregation from genome-wide association and other genetic association studies

Genes (28):
- CDON (cell adhesion associated, oncogene regulated)
- NELL1 (neural EGFL like 1)
- BBS9 (Bardet-Biedl syndrome 9)
- FREM1 (FRAS1 related extracellular matrix 1)
- SIX2 (SIX homeobox 2)
- SMAD6 (SMAD family member 6)
- NFIA (nuclear factor I A)
- GNAS (GNAS complex locus)
- EFNB1 (ephrin B1)
- IFT122 (intraflagellar transport 122)
- TWIST1 (twist family bHLH transcription factor 1)
- FGFR1 (fibroblast growth factor receptor 1)
- ASXL3 (ASXL transcriptional regulator 3)
- WDR35 (WD repeat domain 35)
- PTCH1 (patched 1)
- ZNF462 (zinc finger protein 462)
- FGFR2 (fibroblast growth factor receptor 2)
- TCF12 (transcription factor 12)
- RUNX2 (RUNX family transcription factor 2)
- ALX4 (ALX homeobox 4)
- CER1 (cerberus 1, DAN family BMP antagonist)
- BMP2 (bone morphogenetic protein 2)
- SON (SON DNA and RNA binding protein)
- ZIC1 (Zic family zinc finger 1)
- ERF (ETS2 repressor factor)
- H3-3A (H3.3 histone A)
- HUWE1 (HECT, UBA and WWE domain containing E3 ubiquitin protein ligase 1)
- EZH2 (enhancer of zeste 2 polycomb repressive complex 2 subunit)

Set: Metopic Synostosis
Premature fusion of the metopic suture. (Human Phenotype Ontology, HP_0011330)
Link: https://www.disgenet.org/browser/0/1/0/C1860819
